regulation of metabolic process
Danio rerio, ZFIN single-gene phenotypes, by affected structure or process

Any process that modulates the frequency, rate or extent of the chemical reactions and pathways within a cell or an organism.

Identifier: GO:0019222
Synonyms: regulation of metabolism
Parent terms: is a regulation of cellular process
Regulates: regulates metabolic process
Child terms with annotated genes: regulation of biosynthetic process (52); negative regulation of metabolic process (12); positive regulation of metabolic process (12); regulation of catabolic process (7); regulation of ketone metabolic process (1); regulation of collagen metabolic process (2); regulation of phosphorylation (2); regulation of macromolecule metabolic process (52); regulation of small molecule metabolic process (2); regulation of primary metabolic process (33); regulation of nitric oxide metabolic process (1); regulation of reactive oxygen species metabolic process (2)
Aspect: biological process

Genes whose perturbation gives this phenotype (1):
- tp53 (tumor protein p53): (increased rate) tp53<zdf1/zdf1> ZDB-PUB-220108-1

Further genes annotated to more specific terms (60):
- ago2 (argonaute RISC catalytic component 2)
- ahrrb (aryl hydrocarbon receptor repressor b)
- apex1 (apurinic/apyrimidinic endodeoxyribonuclease 1)
- bmp6 (bone morphogenetic protein 6)
- celf1 (cugbp, Elav-like family member 1)
- chrd (chordin)
- clocka (clock circadian regulator a)
- col2a1a (collagen, type II, alpha 1a)
- ctcf (CCCTC-binding factor (zinc finger protein))
- ctns (cystinosin, lysosomal cystine transporter)
- cygb2 (cytoglobin 2)
- ddx11 (DEAD/H-box helicase 11)
- dicer1 (dicer 1, ribonuclease III)
- dmrt2a (doublesex and mab-3 related transcription factor 2a)
- eftud2 (elongation factor Tu GTP binding domain containing 2)
- etfa (electron transfer flavoprotein subunit alpha)
- exorh (extra-ocular rhodopsin)
- grin2ba (glutamate ionotropic receptor NMDA type subunit 2B a)
- grin2bb (glutamate ionotropic receptor NMDA type subunit 2B b)
- hbs1l (HBS1 like translational GTPase)
- hsf4 (heat shock transcription factor 4)
- kif7 (kinesin family member 7)
- med12 (mediator complex subunit 12)
- mir27b (microRNA 27b)
- mpx (myeloid-specific peroxidase)
- mstnb (myostatin b)
- otx5 (orthodenticle homolog 5)
- pcf11 (PCF11 cleavage and polyadenylation factor subunit)
- per2 (period circadian clock 2)
- per3 (period circadian clock 3)
- pink1 (PTEN induced kinase 1)
- piwil2 (piwi-like RNA-mediated gene silencing 2)
- pkd2 (polycystic kidney disease 2)
- pmm2 (phosphomannomutase 2)
- pou5f3 (POU domain, class 5, transcription factor 3)
- prpf31 (PRP31 pre-mRNA processing factor 31 homolog (yeast))
- ptgfrna (prostaglandin F2 receptor inhibitor a)
- rad21a (RAD21 cohesin complex component a)
- rbfox1 (RNA binding fox-1 homolog 1)
- rnf4 (ring finger protein 4)
- rpl11 (ribosomal protein L11)
- scarna1
- scrt2 (scratch family zinc finger 2)
- sfpq (splicing factor proline/glutamine-rich)
- smo (smoothened, frizzled class receptor)
- snrpc (small nuclear ribonucleoprotein polypeptide C)
- sox19b (SRY-box transcription factor 19b)
- tardbpb (TAR DNA binding protein b)
- tars1 (threonyl-tRNA synthetase 1)
- tbp (TATA box binding protein)
- tert (telomerase reverse transcriptase)
- tnfsf18 (TNF superfamily member 18)
- trim33 (tripartite motif containing 33)
- upf1 (UPF1 RNA helicase and ATPase)
- usb1 (U6 snRNA biogenesis 1)
- usp39 (ubiquitin specific peptidase 39)
- vps11 (VPS11 core subunit of CORVET and HOPS complexes)
- zic2a (zic family member 2 (odd-paired homolog, Drosophila), a)
- znf644a (zinc finger protein 644a)
- znf644b (zinc finger protein 644b)
